Organism: Dictyostelium discoideum
Source: Gene Ontology annotations
Aspect: molecular function
Evidence codes: IBA biological aspect of ancestor; IEA electronic annotation; ISS sequence or structural similarity

Genes annotated directly (4):
- DDB_G0283155 (hypothetical protein): enables, IEA
- DDB_G0286235 (hypothetical protein): enables, IEA
- DDB_G0287613 (hypothetical protein): enables, IEA
- DDB_G0287763 (hypothetical protein): enables, IEA; ISS; IBA

Further genes annotated to more specific terms (2):
- DDB_G0277773 (solute carrier family 2 member protein)
- symA (calmodulin-binding protein)

GO term: sugar transmembrane transporter activity
Enables the transfer of a sugar from one side of a membrane to the other. A sugar is any member of a class of sweet, water-soluble, crystallizable carbohydrates, which are the monosaccharides and smaller oligosaccharides.
Identifier: GO:0051119
Parent terms: is a carbohydrate transmembrane transporter activity
Child terms with annotated genes: monosaccharide transmembrane transporter activity (2)
